DNA replication factor A complex
Aspergillus nidulans FGSC A4, Gene Ontology annotations

A conserved heterotrimeric complex that binds nonspecifically to single-stranded DNA and is required for multiple processes in eukaryotic DNA metabolism, including DNA replication, DNA repair, and recombination. In all eukaryotic organisms examined the complex is composed of subunits of approximately 70, 30, and 14 kDa.

Identifier: GO:0005662
Synonyms: replication protein A; RPA
Parent terms: is a nuclear protein-containing complex; part of nuclear replisome
Aspect: cellular component
Evidence codes: IBA biological aspect of ancestor; IEA electronic annotation

Genes annotated directly (3):
- ANIA_07423 (replication factor A subunit protein RFA1): part of, IBA; IEA
- ANIA_06827 (putative ssDNA binding protein Ssb3): part of, IBA
- ANIA_00582 (putative replication factor-a protein): part of, IBA
